Hereditary Sensory And Autonomic Neuropathy
Homo sapiens, Enrichr library GeDiPNet 2023

Set type: genes associated with a disease
Resource: http://gedipnet.bicnirrh.res.in/

Genes (15):
ATL1, ATL3, DNMT1, DST, DST-AS1, KIF1A, NGF, NTRK1, RETREG1, SCN10A, SCN11A, SCN9A, SPTLC1, SPTLC2, WNK1
